Set: sterol transporter activity
Species: Homo sapiens
Database: Harmonizome dataset GO Molecular Function Annotations 2015
Description: Enables the directed movement of sterols into, out of or within a cell, or between cells. Sterol are steroids with one or more hydroxyl groups and a hydrocarbon side-chain in the molecule. (Gene Ontology, GO_0015248)
Link: http://amigo.geneontology.org/amigo/term/GO:0015248
Set type: molecular function

Genes (18):
ABCA1 ABCA12 ABCA13 ABCA4 ABCA7 ABCG1 ABCG4 ABCG5 ABCG8 APOA1 APOA2 APOA5 APOB APOE CETP NPC1 STAR STARD3
